Organism: Danio rerio
Source: Gene Ontology annotations
Aspect: cellular component
Evidence codes: ISS sequence or structural similarity

Genes annotated directly (1):
- reck (reversion-inducing-cysteine-rich protein with kazal motifs): part of, ISS

GO term: Wnt signalosome
A multiprotein protein complex containing membrane-localized Wnt receptors and cytosolic protein complexes, which is capable of transmitting the Wnt signal. Contains at least a Wnt protein, LRP5 or LRP6, a member of the Frizzled (Fz) family, Axin and and a Dishevelled (DVL) protein.
Identifier: GO:1990909
Synonyms: LRP5/6 signalosome; Wnt signalosome complex; Wnt-LRP5/6 signalosome
Parent terms: is a protein-containing complex
